GO term: malonyl-CoA catabolic process
Species: Arabidopsis thaliana
Database: Gene Ontology annotations
Description: The chemical reactions and pathways resulting in the breakdown of malonyl-CoA, the S-malonyl derivative of coenzyme A.
Identifier: GO:2001294
Synonyms: malonyl-CoA breakdown; malonyl-CoA catabolism; malonyl-CoA degradation
Parent terms: is a sulfur compound catabolic process; is a purine-containing compound catabolic process; is a nucleoside phosphate catabolic process; is a malonyl-CoA metabolic process
Aspect: biological process
Evidence codes: IDA direct assay

Genes annotated directly (1):
- NUDT11 (nudix hydrolase homolog 11): acts upstream of or within, IDA PMID:22232253
